Organism: Homo sapiens
Source: ChEA3, GTEx co-expression library
Content: the 300 genes whose expression follows the factor's most closely across GTEx samples

Co-expressed genes (300):
IL22RA1, ITPRID2, KLK1, PDCD4, CELA3A, CELA3B, CEL, KIRREL2, PLA2G1B, CPA1, CTRL, PRSS3, PRSS1, ATG2B, CPA2, CTRB1, CPB1, EPB41L4B, PNLIPRP1, RBPJL, SERPINI2, GSTO2, SH3YL1, LHFPL5, TSNARE1,
GP2, CELP, BHLHA15, SYCN, FBXW12, HOMER2, RAB40C, PDX1, GATM, SCTR, CLPS, CTRB2, CLDN10, GMNN, CFTR, TMED11P, PDIA2, BICDL2, LINC01829, MNX1-AS2, TPRN, SLC30A2, RHOXF1P1, HTT, GNMT,
TECPR1, SPINK1, CELA2B, SLC4A4, XPNPEP1, DNMT3B, INS, HPS4, PRSS16, ERO1B, CELA2A, CDRT15P3, ARHGAP32, CERS4, GPR150, SNHG8, LGR4, AMY2B, MYCL, CTRC, C3orf52, AQP12B, FGFR3, MNX1, NAA16,
ANKRD62, LINC00339, GRAMD1C, SELENOI, SLC38A5, QTRT1, IMPA2, LINC00511, LINC01625, SLC43A1, SLC39A5, UBE2R2-AS1, NR5A2, PNLIP, ZNF33B, OSBPL2, CLPSL2, MAP3K21, ACOT9, ERICH5, TRPV6, PSMD6, SH3GLB2, SYBU, MATN4,
FAAH2, GUCA1C, POU3F1, PIKFYVE, ANAPC5, SEL1L, ERP27, ESRP1, GCG, ABHD12, NRG4, NDFIP2, SLC30A8, MNX1-AS1, ICA1, LFNG, ZNF98, WDFY2, SACK1F, CAMSAP3, TRPV3, HEATR5B, SLC16A12, TBC1D30, DLG3,
CDC42BPG, AQP12A, HOOK1, ENKD1, AMY2A, ARPIN, ELMO3, HSD17B8, CCDC186, PLLP, COQ4, FAM3B, LINC01143, TARBP1, POLR1D, AQP8, ACVR1B, ANXA4, BNIP3, ARF5, GAREM1, BACE1, PRPF39, TPST2, SPSB4,
SPTBN2, BRSK2, CUZD1, EPHB6, ZNF273, TCHP, ABCA5, ERBB3, C2CD4D, RNF186, GJC3, ELOVL4, TRIT1, DYNLT1, LINC02347, RNF212, VANGL2, KDF1, SEC23A, KCNK16, EEF1B2, GPR119, PAK3, ARSL, ANXA9,
CHMP4C, INTS10, FAM174B, GGT6, SRPRB, TOP6BL, PKHD1, PGAP2, ARHGEF4, EXPH5, REG1A, PAPSS1, SUCO, G6PC2, IL20RA, TMED6, FAM221A, TMEM97, EFNA3, LARGE2, TM7SF3, MINK1, PLPP6, SDR42E1, HUNK,
GPT2, PAK6, PTF1A, UBN2, KSR1, TMEM134, VPS51, HR, SYTL1, OR6T1, EIF2AK3, PAXIP1-DT, TUFT1, DDX51, COMTD1, PM20D1, SGPL1, RAB29, CAPZA2, CPA4, TEX11, LCMT1, LETMD1, PPP2R2D, CTNNBIP1,
NEURL3, TOMM20, ZNF326, PLXNA2, OR10G4, CLCN3, RAPGEFL1, DDR1, ELOVL7, CLDN1, CDHR1, SPPL3, OR6M1, DOP1A, LRIT2, TMEM254, NUCB1, TMEM51-AS1, TMED3, PLCH2, EPHB3, LINC01238, CC2D1A, CLPSL1, DMBT1L1,
GRASLND, FBXW7, PELO, SZRD1, RBM26, RPL35, TAS2R41, GVQW3, DEGS2, ALG5, NLE1, CLEC2A, LYPD6B, DGCR2, FBXO3, MIR924HG, LRRFIP1, IFFO2, CRB3, TINCR, BRWD1, CELSR2, DPYD, CBLC, MBTD1,
TLN1, MPV17L, AADACL2, RDH12, DMKN, GAS5, CXADR, PERP, SERPINB5, WDR91, PKP1, SLC25A22, CXXC1, AZIN1, PAFAH2, NPHS1, RNF227, CLDN10-AS1, SHC2, MYBBP1A, DSC3, MAP7, KRT1, POU2F3, SYT8

Transcription factor: ZNF706 (zinc finger protein 706)
